# endothelial cell morphogenesis

Organism: Bos taurus
Source: Gene Ontology annotations
Aspect: biological process
Evidence codes: IBA biological aspect of ancestor; IEA electronic annotation; ISS sequence or structural similarity

The change in form (cell shape and size) that occurs during the differentiation of an endothelial cell.

Genes annotated directly (4):
- CDH5 (cadherin 5): involved in, IEA; ISS
- AMOTL2 (angiomotin like 2): involved in, IEA; ISS
- MET (MET proto-oncogene, receptor tyrosine kinase): involved in, IEA
- COL18A1 (collagen type XVIII alpha 1 chain): involved in, IBA

Identifier: GO:0001886
Parent terms: is a epithelial cell morphogenesis; part of endothelial cell development
